Organism: Homo sapiens
Source: RegNetwork

Targets (6):
RAB1A, APTX, EMG1, SOX10, SMAD3, ATXN1

Regulator: HIVEP1 (HIVEP zinc finger 1)
